# DNA ligase activity

Organism: Gallus gallus
Source: Gene Ontology annotations
Aspect: molecular function
Evidence codes: IEA electronic annotation

Catalysis of the formation of a phosphodiester bond between the 3'-hydroxyl group at the end of one DNA chain and the 5'-phosphate group at the end of another. This reaction requires an energy source such as ATP or NAD+.

Genes annotated directly: enables, IEA (4):
LIG3, LIG4, LOXL4, LIG1

Identifier: GO:0003909
Parent terms: is a ligase activity, forming phosphoric ester bonds; is a catalytic activity, acting on DNA
Child terms with annotated genes: DNA ligase (ATP) activity (4)
